# GOBP_RIBOSOMAL_SMALL_SUBUNIT_ASSEMBLY

Organism: Homo sapiens
Source: MSigDB 2026.2.Hs, GO biological process

ribosomal small subunit assembly

Members (20):
- METTL15 (methyltransferase 15, mitochondrial 12S rRNA N4-cytidine)
- TFB1M (transcription factor B1, mitochondrial)
- PWP2 (PWP2 small subunit processome component)
- RPSA2 (ribosomal protein SA 2)
- RCC1L (RCC1 like)
- FAU (FAU ubiquitin like and ribosomal protein S30 fusion)
- RPSA (ribosomal protein SA)
- METTL17 (methyltransferase like 17)
- MCAT (malonyl-CoA-acyl carrier protein transacylase)
- RBFA (ribosome binding factor A)
- RPS19 (ribosomal protein S19)
- RRP7BP (ribosomal RNA processing 7 homolog B, pseudogene)
- NOA1 (nitric oxide associated 1)
- ERAL1 (Era like 12S mitochondrial rRNA chaperone 1)
- RPS28 (ribosomal protein S28)
- RRP7A (ribosomal RNA processing 7 homolog A)
- RPS14 (ribosomal protein S14)
- XRCC5 (X-ray repair cross complementing 5)
- PRKDC (protein kinase, DNA-activated, catalytic subunit)
- ABT1 (activator of basal transcription 1)

Exact source: GO:0000028
